cellular pigmentation
Mus musculus, Gene Ontology annotations

The deposition or aggregation of coloring matter in a cell.

Identifier: GO:0033059
Parent terms: is a cellular process; is a pigmentation
Child terms with annotated genes: cellular pigment accumulation (13); pigment granule organization (39); pigment granule localization (21)
Aspect: biological process
Evidence codes: IBA biological aspect of ancestor; IEA electronic annotation; ISO sequence orthology; ISS sequence or structural similarity

Genes annotated directly (2):
- Pomc (pro-opiomelanocortin-alpha): involved in, ISS; IBA; IEA; ISO
- Slc24a5 (solute carrier family 24, member 5): involved in, ISO PMID:23364476

Further genes annotated to more specific terms (57):
- a (nonagouti)
- Abcb6 (ATP-binding cassette, sub-family B member 6)
- Ankrd27 (ankyrin repeat domain 27)
- Ap1b1 (adaptor protein complex AP-1, beta 1 subunit)
- Ap1g1 (adaptor protein complex AP-1, gamma 1 subunit)
- Ap1m1 (adaptor-related protein complex AP-1, mu subunit 1)
- Ap1s1 (adaptor protein complex AP-1, sigma 1)
- Ap1s2 (adaptor-related protein complex 1, sigma 2 subunit)
- Ap1s3 (adaptor-related protein complex AP-1, sigma 3)
- Ap3b1 (adaptor-related protein complex 3, beta 1 subunit)
- Ap3d1 (adaptor-related protein complex 3, delta 1 subunit)
- Ap3m1 (adaptor-related protein complex 3, mu 1 subunit)
- Ap3s1 (adaptor-related protein complex 3, sigma 1 subunit)
- Ap3s2 (adaptor-related protein complex 3, sigma 2 subunit)
- Apoe (apolipoprotein E)
- Bace2 (beta-site APP-cleaving enzyme 2)
- Bcl2 (B cell leukemia/lymphoma 2)
- Bloc1s1 (biogenesis of lysosomal organelles complex-1, subunit 1)
- Bloc1s2 (biogenesis of lysosomal organelles complex-1, subunit 2)
- Bloc1s3 (biogenesis of lysosomal organelles complex-1, subunit 3)
- Bloc1s4 (biogenesis of lysosomal organelles complex-1, subunit 4, cappuccino)
- Bloc1s5 (biogenesis of lysosomal organelles complex-1, subunit 5, muted)
- Bloc1s6 (biogenesis of lysosomal organelles complex-1, subunit 6, pallidin)
- Cd63 (CD63 antigen)
- Dctn1 (dynactin 1)
- Dctn2 (dynactin 2)
- Dtnbp1 (dystrobrevin binding protein 1)
- Gpr143 (G protein-coupled receptor 143)
- Hps1 (HPS1, biogenesis of lysosomal organelles complex 3 subunit 1)
- Hps3 (HPS3, biogenesis of lysosomal organelles complex 2 subunit 1)
- Hps4 (HPS4, biogenesis of lysosomal organelles complex 3 subunit 2)
- Hps5 (HPS5, biogenesis of lysosomal organelles complex 2 subunit 2)
- Hps6 (HPS6, biogenesis of lysosomal organelles complex 2 subunit 3)
- Kif13a (kinesin family member 13A)
- Lyst (lysosomal trafficking regulator)
- Map2k1 (mitogen-activated protein kinase kinase 1)
- Mlph (melanophilin)
- Mreg (melanoregulin)
- Myo5a (myosin VA)
- Myo7a (myosin VIIA)
- Oca2 (oculocutaneous albinism II)
- Opn3 (opsin 3)
- Pikfyve (phosphoinositide kinase, FYVE type zinc finger containing)
- Pmel (premelanosome protein)
- Rab11a (RAB11A, member RAS oncogene family)
- Rab11b (RAB11B, member RAS oncogene family)
- Rab17 (RAB17, member RAS oncogene family)
- Rab1a (RAB1A, member RAS oncogene family)
- Rab27a (RAB27A, member RAS oncogene family)
- Rab32 (RAB32, member RAS oncogene family)
- Rab38 (RAB38, member RAS oncogene family)
- Shroom2 (shroom family member 2)
- Shroom3 (shroom family member 3)
- Snapin (SNAP-associated protein)
- Tyrp1 (tyrosinase-related protein 1)
- Vps33a (VPS33A CORVET/HOPS core subunit)
- Vps33b (vacuolar protein sorting 33B)
